Organism: Homo sapiens
Source: Harmonizome dataset TargetScan Predicted Nonconserved microRNA Targets
Set type: microRNA
Association: target gene-microRNA associations predicted using nonconserved miRNA seed sequences
Measurement: association by computational motif search

Genes (543):
MMS22L, MLPH, MOCS2, CCDC14, ZBTB8B, GLYAT, PATE1, CHURC1, ESCO1, MMRN1, ZNF208, MYOZ3, AMACR, TROAP, ANTXR1, AKAP4, CALHM1, KLF17, SNX14, TTL, SMIM11, GTF2F1, SPMIP10, ANO2, WDR64,
FBXO6, PRPF8, ZNF681, DAP3, DNAJC1, PARP9, CYS1, MUC17, XTBD1, ISCU, FGG, COQ9, TYRP1, TCHH, CDK20, SULT6B1, WFDC13, CA1, ACADL, TNFAIP2, TDO2, MYD88, KIRREL2, DCTN5, NIPA2,
KLHL7, S1PR3, ABCD3, ALPP, A2ML1, TTC22, IFI44, CCER1, MUS81, DCAF11, PPIF, DCAF13, MRPL13, NPIPB5, COA8, NDUFS1, DNAJB7, RINL, NUP160, AKR1B10, CSF2RA, REV3L, ATP5PD, TMSB15B, EIF3E,
EIF3J, PSMA1, CTAGE1, MTRFR, CYP4B1, MASTL, HOXB6, BRAT1, MIMS1, AGTR2, TMEM14C, TMEM14B, TEP1, SLC16A5, USP19, HOXC8, PPIL6, FAP, DERA, RGS20, FRK, NPIPB3, KL, GATA3, ITGA1,
C1orf54, THAP3, SYBU, METTL25, FBXO25, ATG16L1, DAAM1, ANTXR2, HLA-DPB1, PPFIA2, BET1, SLC16A4, WASHC3, LAMA2, DNAJB9, PROZ, TPP2, BCCIP, SMKR1, ZNF567, ARPC3, C1orf146, EPS15, CTR9, CAMK2N1,
VPS41, IL36G, C5orf34, CALCB, MDH1, NDUFC2, NIFK, PGBD1, SLC27A6, GOLGA6D, NEIL3, PITPNC1, EBPL, C18orf63, NAT1, CRADD, GSTA3, LRRN2, COPA, MDM4, PTGS2, NOX1, TRDN, KLHL24, TTI2,
SLC5A7, PROCR, FBN2, GLE1, PHKA1, HNRNPA0, TLR4, ZBTB18, SYS1, DHRSX, CCNDBP1, STEAP2, IAH1, RBM19, SLC9B1, SLC17A9, GRB14, EFCAB5, LRRC37B, TOB1, GSDMC, FBXO36, LDLRAP1, IL11, MFAP4,
YAF2, UNC45B, ZC3H14, TYW1B, CCDC148, ERICH4, DUSP28, TRMT10A, ZFY, ZIC5, PRRG2, UGT2B17, TBC1D9B, PLA2G12A, YIPF6, RGS10, ELAVL4, SPATA6, HSPBAP1, TECPR2, EXOSC9, RPSA, TNFAIP8, ADH4, PRG4,
PIK3C2G, OR2L13, NETO1, TERB2, SLC45A1, CACNA1A, ANXA8L1, P2RY12, ZNF714, WFDC8, MRPL57, M1AP, CASP1, MED17, CC2D2A, ANKRD42, GJA3, CFHR4, DMRT2, C1GALT1C1, COL16A1, DBNDD2, OLFM3, CEACAM1, B4GALT4,
ZNF135, CRCP, REG1A, RIMS1, CELA2B, HRH4, ANXA8, BAG3, TIPE3, XPC, IFNAR1, CREBRF, C7orf57, CELA2A, RCOR3, HBS1L, EPHB1, HRH1, NR3C1, SEC23A, SLC7A2, NRBP2, TAF9, AICDA, LRRC15,
MAP2, PYROXD1, PCSK2, TXNRD1, METTL2A, TMPRSS15, NPR2, TFB1M, TMOD2, CCDC81, PLEKHA7, ANGPTL7, LAS1L, PHKA2, UGT2B28, ANGPT1, TRAPPC13, CCDC59, EFCAB7, PLEKHB2, TSPO2, PEX13, GCSAM, GBA3, IL15,
AHR, ZBTB7C, ANO5, UBE2V2, OAS1, SLC2A11, CMTM6, KIF13A, ASMT, ARHGAP20, GABRA1, SLCO1A2, ITGAV, PPFIA1, BTC, ETV3, TIMM29, PRKD1, TTC32, TIGD7, FECH, CAMK2A, GK, TPR, FAM81B,
RGS2, APOOL, SAMD11, POLR2K, TRIM8, CDK13, MT1G, TTC8, ALOX15, TOMM34, ADAT2, ATR, CPED1, ZNF772, CHST7, FAS, ZNF197, EPOR, THAP10, CNTN4, PPIL1, ATXN7L1, ADHFE1, GOLGA8A, SLC33A1,
NT5C1B-RDH14, L2HGDH, CFHR3, TIMM17A, TEX12, NOTCH2, UFD1, SLC25A21, GDPD1, SSH1, ZNF407, GID4, ZNF624, RDH14, TET1, TMEM67, DYNC2LI1, OSTF1, B4GALT1, SNURF, TANK, SNX4, SNAP25, MT1H, GIMAP2,
DDIAS, PTPRC, ARSK, ANKRD29, PLEKHM3, GNAL, DGKB, N4BP2, NHSL1, REP15, KLHL41, SNRNP48, JPH1, NCALD, SMIM19, CCDC25, FAM177B, ANAPC10, TET2, C1RL, C22orf39, KIF3A, ASCC3, NUDT7, BKGD,
C19orf12, PYHIN1, AOPEP, CEP128, SCEL, UCHL5, NRAP, NAF1, SF3A1, CCDC170, LOC100130451, ZBTB41, TMEM236, NUP133, ERI1, GOLGA8B, FAM111A, MAK, IL6, C15orf40, AMZ2, CISH, PDE12, SSX3, ATG2B,
ZNF536, SAE1, ARFIP2, ZNF627, BICD2, BTBD7, C1QTNF3, C5orf47, PARP4, SPO11, CAPRIN1, RALGPS1, HECW2, EEF1AKMT2, HTR1F, PPDPFL, FMNL2, SH3BGRL2, XKRY, USP51, AFG2A, IMPA1, PPARD, WWC1, CYTIP,
EGFL6, VWA8, NUDT12, TRMT9B, TCIM, SUZ12, COMMD2, ODR4, XKRYP7, ZNF607, TNIK, SMIM17, PPP1R12B, PALLD, RBAK-RBAKDN, ATP6V0A4, RXRG, MXRA5, SPMIP4, FSHR, COBLL1, PCDH7, SP3, ZBTB6, ISL2,
SYT10, ODF2L, MORC1, CPEB4, LYPLAL1, RPF1, SLITRK4, CDKL3, RGR, RAD1, MSH4, VIP, UBR5, XRN1, PNPLA5, SQOR, MAB21L1, MBL2, FAHD1, CFL1, PKIB, SDHAF3, GLRB, ZC3H12B, STK17B,
CCDC179, NMUR1, RBM11, RAB12, KYNU, LMBRD2, BMP3, SC5D, NR3C2, HSD11B1, TMEM25, GGT6, RPL7A, USP12, ZNF622, ZFP30, SNX15, MICU3, RO60, SLC13A1, GLUD1, LACC1, SPINK5, ARL11, RHBDF2,
PLEKHF1, ZIC2, ZWILCH, TMEM106B, ZNF180, ATP8A1, CEACAM8, DSP, TIGIT, TWSG1, PLA2R1, NXT1, CCSER1, TCP10L2, JCHAIN, DROSHA, ZNF568, P2RY1, DCLK1, DHX35, SLC6A15, TMEM254, RAB22A, CLDN22, IFIT1,
ZNF280D, DMBX1, RB1CC1, BLOC1S5, DHX33, BCO2, PKHD1, ZC3H6, ABCB5, LGALSL, DKK1, RPEL1, ARMCX3, MS4A3, AK3, UPRT, REDIC1, KCTD4

Gene list: hsa-miR-4795-3p
Link: http://www.targetscan.org/cgi-bin/targetscan/vert_70/targetscan.cgi?mirg=hsa-miR-4795-3p
